Organism: Homo sapiens
Source: Harmonizome dataset DisGeNET Gene-Disease Associations
Set type: disease
Association: gene-disease associations curated from genetic association studies
Measurement: genetic association by data aggregation from genome-wide association and other genetic association studies

Genes (33):
- STAT3 (signal transducer and activator of transcription 3)
- TF (transferrin)
- KRT7 (keratin 7)
- IFNG (interferon gamma)
- KRAS (KRas proto-oncogene, GTPase)
- CASP3 (caspase 3)
- ATP7A (ATPase copper transporting alpha)
- GPT (glutamic--pyruvic transaminase)
- MET (MET proto-oncogene, receptor tyrosine kinase)
- SMAD2 (SMAD family member 2)
- LIPC (lipase C, hepatic type)
- MT1A (metallothionein 1A)
- ACTA2 (actin alpha 2, smooth muscle)
- CP (ceruloplasmin)
- COMMD1 (copper metabolism domain containing 1)
- HGF (hepatocyte growth factor)
- GNMT (glycine N-methyltransferase)
- TGFB1 (transforming growth factor beta 1)
- F5 (coagulation factor V)
- COX17 (cytochrome c oxidase copper chaperone COX17)
- MKI67 (marker of proliferation Ki-67)
- OGG1 (8-oxoguanine DNA glycosylase)
- IFNA2 (interferon alpha 2)
- NOS2 (nitric oxide synthase 2)
- CHI3L1 (chitinase 3 like 1)
- KRT19 (keratin 19)
- CCS (copper chaperone for superoxide dismutase)
- IGF2 (insulin like growth factor 2)
- ATOX1 (antioxidant 1 copper chaperone)
- CALCA (calcitonin related polypeptide alpha)
- SOD1 (superoxide dismutase 1)
- CAT (catalase)
- GPX1 (glutathione peroxidase 1)

Gene set: Chronic Persistent Hepatitis
Link: https://www.disgenet.org/browser/0/1/0/C0149519
